GO term: gonadotropin-releasing hormone receptor activity
Species: Gallus gallus
Database: Gene Ontology annotations
Description: Combining with gonadotropin-releasing hormone to initiate a change in cell activity. Gonadotropin-releasing hormone (GnRH) is a peptide hormone responsible for the release of follicle-stimulating hormone (FSH) and luteinizing hormone (LH) from the anterior pituitary. GnRH is synthesized and released by the hypothalamus.
Identifier: GO:0004968
Synonyms: GnRH receptor activity; gonadotrophin-releasing hormone receptor activity
Parent terms: is a G protein-coupled receptor activity; is a protein-hormone receptor activity
Aspect: molecular function
Evidence codes: IBA biological aspect of ancestor

Genes annotated directly (1):
- GNRHR: enables, IBA
